Organism: Homo sapiens
Source: Enrichr library PFOCR Pathways 2023
Set type: genes read from a pathway figure of a published paper
Resource: https://pfocr.wikipathways.org/

Genes (19):
- PLOD1 (procollagen-lysine,2-oxoglutarate 5-dioxygenase 1)
- GGH (gamma-glutamyl hydrolase)
- LAMP1 (lysosome associated membrane protein 1)
- PSAP (prosaposin)
- GNS (glucosamine (N-acetyl)-6-sulfatase)
- LGMN (legumain)
- PRKCSH (PRKCSH beta subunit of glucosidase II)
- FKBP10 (FKBP prolyl isomerase 10)
- RCN1 (reticulocalbin 1)
- TNC (tenascin C)
- H2-EA
- CTSC (cathepsin C)
- ASAH1 (N-acylsphingosine amidohydrolase 1)
- SERPINH1 (serpin family H member 1)
- MAN1A
- MAN1A1 (mannosidase alpha class 1A member 1)
- COL1A1 (collagen type I alpha 1 chain)
- HLA-DRA (major histocompatibility complex, class II, DR alpha)
- CTSD (cathepsin D)

Gene set: PMC7970828 F6
Study: PMC7970828
